Organism: Homo sapiens
Source: Human Phenotype Ontology gene annotations

Genes with this phenotype in their diseases (11):
- CHCHD10 (coiled-coil-helix-coiled-coil-helix domain containing 10): Frontotemporal dementia with motor neuron disease (ORPHA:275872, occasional)
- FDXR (ferredoxin reductase): multiple mitochondrial dysfunctions syndrome 9B (OMIM:620887, 2/2)
- FUS (FUS DNA/RNA binding protein): Frontotemporal dementia with motor neuron disease (ORPHA:275872, occasional)
- HSD17B10 (hydroxysteroid 17-beta dehydrogenase 10): HSD10 mitochondrial disease (OMIM:300438)
- MRPS14 (mitochondrial ribosomal protein S14): combined oxidative phosphorylation deficiency 38 (OMIM:618378, 1/1)
- SPG7 (SPG7 matrix AAA peptidase subunit, paraplegin): Spastic paraplegia type 7 (ORPHA:99013, frequent)
- SQSTM1 (sequestosome 1): Frontotemporal dementia with motor neuron disease (ORPHA:275872, occasional)
- TAFAZZIN (tafazzin, phospholipid-lysophospholipid transacylase): Barth syndrome (OMIM:302060)
- TARDBP (TAR DNA binding protein): Frontotemporal dementia with motor neuron disease (ORPHA:275872, occasional)
- TBK1 (TANK binding kinase 1): Frontotemporal dementia with motor neuron disease (ORPHA:275872, occasional)
- VCP (valosin containing protein): Frontotemporal dementia with motor neuron disease (ORPHA:275872, occasional)

Further genes annotated to more specific terms (15):
- DNM1L (dynamin 1L)
- GGPS1 (geranylgeranyl diphosphate synthase 1)
- DNA2 (DNA replication helicase/nuclease 2)
- MGME1 (mitochondrial genome maintenance exonuclease 1)
- PET117 (PET117 cytochrome c oxidase chaperone)
- SFXN4 (sideroflexin 4)
- FH (fumarate hydratase)
- LYRM4 (LYR motif containing 4)
- MFF (mitochondrial fission factor)
- GYG1 (glycogenin 1)
- MYH14 (myosin heavy chain 14)
- CHKB (choline kinase beta)
- SLC25A3 (solute carrier family 25 member 3)
- TMEM126B (transmembrane protein 126B)
- SUCLG1 (succinate-CoA ligase GDP/ADP-forming subunit alpha)

Phenotype: Abnormal mitochondrial morphology
Any structural anomaly of the mitochondria.
Identifier: HP:0008322
Synonyms: Abnormal mitochondrion morphology
Parent terms: is a Abnormality of the mitochondrion
Child terms with annotated genes: Abnormal mitochondrial shape (11); Abnormal mitochondrial number (7)
